Set: RALGPS2
Species: Homo sapiens
Database: Harmonizome dataset Pathway Commons Protein-Protein Interactions
Description: Ral GEF with PH domain and SH3 binding motif 2.  (NCBI Entrez Gene Database, 55103)
Link: http://www.ncbi.nlm.nih.gov/gene/55103
Set type: interacting protein
Association: protein-protein associations from low-throughput or high-throughput protein-protein interaction data
Measurement: association by data aggregation

Genes (152):
IRS2, TPD52L1, RASAL2, IRS4, ZFP36L2, EDC3, PUM1, WDR62, YWHAH, STAM, SORBS2, NADK, PPFIBP1, DENND4C, AGAP3, LARP1, AMPD2, HDAC5, PPM1H, CCDC6, GAPVD1, RAB11FIP1, BAIAP2, PARD3, YWHAE,
CEP170B, ABLIM1, USP54, TBC1D22A, LUZP1, YWHAG, SFN, KIF1B, NCKAP1, CDC42EP1, SIPA1L2, PI4KB, SMURF1, GBF1, VPS33B, TBC1D1, PLEKHA7, GIGYF1, PIK3C2A, DCAF7, LIMA1, HGS, MTMR12, TRIM32, DMTN,
PPFIA1, GRIP1, TGFBR1, ZCCHC8, NAV1, SRGAP2, RICTOR, RTKN, SAMD4A, PTPN13, BAD, SAMD4B, MAP3K2, EIF4E2, STK3, SH3RF1, R3HDM2, HDAC7, PARP8, YWHAQ, NCKIPSD, MARK1, MAP2K1, RAF1, MAST2,
ARHGEF2, GARRE1, MARK3, CYLD, KLC2, EPB41L3, RAPGEF6, EXO1, CRTC2, TBC1D5, SH3RF3, SHKBP1, CLASP1, CLASP2, DENND1A, FOXO3, KLC4, REEP4, CDK18, SMAD1, PKP2, LMO7, MAP2K2, WNK1, CBL,
PPP2R5D, DOCK11, CDK16, R3HDM1, SACK1B, MTREX, PTPN14, KIAA1671, BLTP3B, INPP5F, NELFB, GIGYF2, NELFA, BRAF, DENND4A, PFKFB2, CDK17, CAMKK1, SHROOM3, YWHAZ, YWHAB, PAK4, SORBS1, UBC, CDC25C,
SIPA1L3, CYFIP2, RAB11FIP2, ANKS1A, KIF1C, TTC28, TP53BP2, TBC1D4, PHLDB2, CEP170, KSR1, CRTC3, USP8, PLEKHA5, AKT1S1, TSC2, BMPR1B, TBC1D22B, HDAC4, ARAF, KIAA0930, DDX6, MARK2, TANC2, NF1,
SH3PXD2A, VIPAS39
